# auditory neuropathy and optic atrophy

Organism: Saccharomyces cerevisiae S288C
Source: Alliance of Genome Resources disease annotations
Evidence codes: IEA electronic annotation

A multiple mitochondrial dysfunctions syndrome characterized by bilateral auditory neuropathy and optic atrophy that has material basis in homozygous or compound heterozygous mutation in the FDXR gene on chromosome 17q25.

Associated genes (1):
- ARH1 (NADPH-adrenodoxin reductase): implicated via orthology, IEA based on FDXR (Hsa)

Identifier: DOID:0070735
Synonyms: ANOA; AUDITORY NEUROPATHY-OPTIC ATROPHY SYNDROME; FDXR-related condition; MMDS9A; multiple mitochondrial dysfunctions syndrome 9A
Parent terms: is a autosomal recessive disease; is a multiple mitochondrial dysfunctions syndrome; is a vestibulocochlear nerve disease; is a Auditory Neuropathy; is a Hereditary Optic Atrophies
